GO Biological Process Annotations
Organism: Homo sapiens
Source: Harmonizome
curated annotations of genes with biological processes

CCL21 (negative regulation of dendritic cell dendrite assembly; Any process that stops, prevents or reduces the frequency, rate or extent of dendritic cell dendrite assembly. (Gene Ontology, GO_2000548))
ADRB1, AKAP6 (positive regulation of cell growth involved in cardiac muscle cell development; Any process that increases the rate, frequency, or extent of the growth of a cardiac muscle cell, where growth contributes to the progression of the cell over time from its initial formation to its mature state. (Gene Ontology, GO_0061051))
LTF (iron assimilation by chelation and transport; A process in which iron (Fe3+) is solubilized by ferric iron-specific chelators, known as siderophores, excreted by a cell; the iron-siderophore complex is then transported into the cell by specific cell surface receptors. (Gene Ontology, GO_0033214))
TBX2 (negative regulation of cardiac chamber formation; Any process that stops, prevents or reduces the frequency, rate or extent of cardiac chamber formation. (Gene Ontology, GO_1901211))
FOXP3, IL10, IL4, TNFAIP3 (negative regulation of chronic inflammatory response; Any process that stops, prevents, or reduces the frequency, rate, or extent of a chronic inflammatory response. (Gene Ontology, GO_0002677))
ENTPD1, ENTPD2, NUDT16, NUDT18, NUDT9 (purine ribonucleoside diphosphate catabolic process; The chemical reactions and pathways resulting in the breakdown of purine ribonucleoside diphosphate, a compound consisting of a purine base linked to a ribose sugar esterified with diphosphate on the sugar. (Gene Ontology, GO_0009181))
CLU, SORL1 (regulation of tau-protein kinase activity; Any process that modulates the frequency, rate or extent of tau-protein kinase activity. (Gene Ontology, GO_1902947))
PRKN (negative regulation of endoplasmic reticulum stress-induced neuron intrinsic apoptotic signaling pathway; Any process that stops, prevents or reduces the frequency, rate or extent of an endoplasmic reticulum stress-induced neuron intrinsic apoptotic signaling pathway. (Gene Ontology, GO_1903382))
ATOH1 (auditory receptor cell fate specification; The process in which a cell becomes capable of differentiating autonomously into an auditory hair cell in an environment that is neutral with respect to the developmental pathway; upon specification, the cell fate can be reversed. (Gene Ontology, GO_0042667))
TWIST1 (positive regulation of endocardial cushion to mesenchymal transition involved in heart valve formation; Any process that activates or increases the frequency, rate or extent of endocardial cushion to mesenchymal transition involved in heart valve formation. (Gene Ontology, GO_2000802))
CXCL13 (endothelial cell chemotaxis to fibroblast growth factor; The directed movement of an endothelial cell in response to the presence of fibroblast growth factor (FGF). (Gene Ontology, GO_0035768))
MSX1, STEAP3, TP73, UBB (positive regulation of intrinsic apoptotic signaling pathway by p53 class mediator; Any process that activates or increases the frequency, rate or extent of intrinsic apoptotic signaling pathway by p53 class mediator. (Gene Ontology, GO_1902255))
SLIT2 (corticospinal neuron axon guidance through spinal cord; The process in which the migration of an axon growth cone of a pyramidal cell that is part of the corticospinal tract is directed after decussation through the spinal cord in response to a combination of attractive and repulsive cues. (Gene Ontology, GO_0021972))
DRD3, NHERF1 (negative regulation of sodium:proton antiporter activity; Any process that stops or reduces the activity of a sodium:hydrogen antiporter, which catalyzes the reaction: Na+(out) + H+(in) = Na+(in) + H+(out). (Gene Ontology, GO_0032416))
LEP (positive regulation of luteinizing hormone secretion; Any process that activates or increases the frequency, rate or extent of the regulated release of luteinizing hormone. (Gene Ontology, GO_0033686))
ARFGEF1 (positive regulation of protein glycosylation in golgi; Any process that increases the rate, frequency, or extent of the addition of a carbohydrate or carbohydrate derivative unit to a protein amino acid in any compartment of the Golgi apparatus. (Gene Ontology, GO_0090284))
APOC3 (negative regulation of high-density lipoprotein particle clearance; Any process that decreases the rate, frequency or extent of high-density lipoprotein particle clearance. High-density lipoprotein particle clearance is the process in which a high-density lipoprotein particle is removed from the blood via receptor-mediated endocytosis and its constituent parts degraded. (Gene Ontology, GO_0010987))
SHH, SIX1, TBX18 (positive regulation of mesenchymal cell proliferation involved in ureter development; Any process that activates or increases the frequency, rate or extent of mesenchymal cell proliferation involved in ureter development. (Gene Ontology, GO_2000729))
IRX1, IRX2 (proximal/distal pattern formation involved in nephron development; The regionalization process in which specific areas of cell differentiation are determined along a proximal/distal axis of a nephron. The proximal/distal axis is defined by a line that runs from the center of the kidney (proximal end) outward (distal end). (Gene Ontology, GO_0072047))
TLR2 (induction by symbiont of host immune response; Any process in which an organism activates the immune response of the host organism; the immune response is any immune system process that functions in the calibrated response of an organism to a potential internal or invasive threat. The host is defined as the larger of the organisms involved in a symbiotic interaction. (Gene Ontology, GO_0052559))
PAX2, PAX8 (negative regulation of mesenchymal cell apoptotic process involved in metanephric nephron morphogenesis; Any process that reduces the occurrence or rate of mesenchymal stem cell death by apoptotic process that contributes to the shaping of the nephron in the metanephros. (Gene Ontology, GO_0072305))
PTPN2 (regulation of macrophage colony-stimulating factor signaling pathway; Any process that modulates the frequency, rate or extent of macrophage colony-stimulating factor signaling pathway. (Gene Ontology, GO_1902226))
F3, F7, SRC (positive regulation of platelet-derived growth factor receptor signaling pathway; Any process that increases the frequency, rate or extent of the platelet-derived growth factor receptor signaling pathway. (Gene Ontology, GO_0010641))
LRRK2 (negative regulation of establishment of protein localization to mitochondrion; Any process that stops, prevents or reduces the frequency, rate or extent of establishment of protein localization to mitochondrion. (Gene Ontology, GO_1903748))
DERL1, DYNLT1, IFIT1, TAP1, TAP2 (intracellular transport of viral protein in host cell; The directed movement of a viral protein within the host cell. (Gene Ontology, GO_0019060))
LEF1 (negative regulation of apoptotic process in bone marrow; Any process that stops, prevents, or reduces the frequency, rate or extent of the occurrence or rate of cell death by apoptotic process in the bone marrow. (Gene Ontology, GO_0071866))
PCSK9, PPARG (low-density lipoprotein receptor particle metabolic process; The chemical reactions and pathways involving low-density lipoprotein receptors. (Gene Ontology, GO_0032799))
APOD, C1QTNF3, GSTP1 (negative regulation of monocyte chemotactic protein-1 production; Any process that stops, prevents, or reduces the frequency, rate, or extent of production of monocyte chemotactic protein-1. (Gene Ontology, GO_0071638))
APCS, CCNK, LTF, PRKN, PTX3, VAPA (negative regulation by host of viral process; A process in which a host organism stops, prevents or reduces the frequency, rate or extent of a process being mediated by a virus with which it is infected. (Gene Ontology, GO_0044793))
GNAT1, RACK1 (positive regulation of cyclic-nucleotide phosphodiesterase activity; Any process that activates or increases the frequency, rate or extent of cyclic nucleotide phosphodiesterase activity, the catalysis of the reaction: nucleotide 3',5'-cyclic phosphate + H2O = nucleotide 5'-phosphate. (Gene Ontology, GO_0051343))
